Gene list: NCI-H2126
Species: Homo sapiens
Database: Harmonizome dataset COSMIC Cell Line Gene Mutation Profiles
Set type: cell line
Association: gene-cell line associations by mutation of gene in cell line
Measurement: gene mutation by data aggregation

Genes (792):
ABCA1 ABCA12 ABCA5 ABCB4 ABCB5 ABHD2 ABLIM3 ACACA ACKR1 ACTL7A ACTN2 ACTRT1 ADAD2 ADAM11 ADAMTS12 ADAMTS19 ADAMTS20 ADAMTSL3 ADCY1 ADCYAP1R1 ADGRG4 ADGRL4 ADORA3 AFF3 AGAP3
AGFG1 AKAP4 ALDOA ALS2 ALS2CL AMPH ANK1 ANKK1 ANKRD20A4P ANKRD31 ANKRD54 ANO4 ANO6 AOX1 APLP2 APOA5 APOB ARFGEF2 ARFGEF3 ARHGAP26 ARHGAP28 ARHGAP31 ARHGAP36 ARHGEF7 ARID2
ARPP21 ARSH ASB13 ASPHD1 ASPM ASTN1 ATP11A ATP13A4 ATP2A1 ATP2A3 ATP2B2 ATP6V0A4 ATP6V1B1 ATP8B2 ATR ATRIP ATXN2L ATXN7L1 AURKC AVPR1A BAAT BABAM2 BAG6 BBS7 BCAS3
BFSP2 BHMT2 BNC1 BRCC3 C1QTNF2 C2CD2 CAB39L CACNA1C CACNA1E CACNA1G CACNA1S CACNA2D4 CALCR CAMK2G CAMSAP3 CARD14 CARM1 CASC3 CCDC141 CCDC150 CCDC3 CCDC88A CCNYL3 CD180 CD200R1
CD226 CD300E CD36 CD99L2 CDH10 CDH11 CDH20 CDH3 CDH8 CDH9 CDHR1 CDK5R2 CEP131 CEP192 CEP350 CEP78 CFHR2 CGNL1 CHCHD3 CHRNB4 CHRNG CHST15 CHST6 CIP2A CIRSR
CIT CLCN1 CMA1 CMKLR1 CNTN1 CNTN3 CNTN6 CNTNAP1 CNTNAP2 COL11A2 COL12A1 COL13A1 COL14A1 COL15A1 COL1A1 COL2A1 COL3A1 COL4A1 COL6A6 COMMD4 COPB2 CORO6 COX16 CPNE8 CPQ
CR1 CRABP1 CRISPLD1 CRTAM CSMD2 CSMD3 CSN3 CST2 CTTNBP2 CYP26B1 CYP2C9 CYYR1 DCAF12L1 DCAF12L2 DCAF4L2 DCHS1 DCN DCPS DCSTAMP DCT DCX DDX23 DENND2A DENND5B DET1
DGKB DIDO1 DLGAP4 DMD DMXL2 DNAH10 DNAH11 DNAH5 DNAH9 DNAJA2 DNAJB11 DPP8 DSP DST DTHD1 DVL3 DZANK1 E2F3 EBF1 EHBP1L1 EIF2S3 EIF4ENIF1 ENPEP EPHA3 EPHA5
EPHB6 EPSTI1 ERBB3 ESPL1 ESYT2 ETV1 EVC2 EZR F9 FAM111B FAM135B FAM13C FAM167B FAM47B FASTKD2 FASTKD4 FAT3 FBN2 FBXO31 FCRL5 FGF14 FLG FMNL3 FNDC1 FPR1
FREM1 FREM2 FRG1 FRG2 FRK FRMPD4 FSHB FTL FYTTD1 G6PC2 GABRA5 GABRB1 GABRE GAL3ST2 GALNT17 GCC2 GCSAM GGNBP2 GIN1 GJA1 GM2A GMPPA GNAS GON4L GPR6
GRIA1 GRIA3 GRIK2 GRM1 GRM3 GRM6 GRM7 GTF3C1 GTF3C2 GUCY1A2 GUCY1B1 GYPB H1-5 HAS1 HCAR1 HDAC9 HDC HEATR1 HERC2 HERC5 HEXIM2 HGF HGFAC HMCN1 HNRNPUL1
HNRNPUL2 HOXB1 HOXD11 HSPA8 HTR2A HTR3C HTRA3 HYDIN ICE1 IKZF1 IKZF2 IL31 IL7R INO80E INPP1 INPP4B INSC INTS6 IQSEC1 IQUB IRS4 ITGA4 ITGA9 ITGBL1 ITIH6
ITPRID1 KANK4 KATNIP KAZN KCNA3 KCNA4 KCNB1 KCNC1 KCNH8 KCNJ12 KCNJ3 KCNK1 KCNT2 KCNU1 KDM8 KDR KEL KIAA0319 KIAA1586 KIDINS220 KIF13A KIF13B KIF15 KIF16B KIF21A
KIF2B KIR3DX1 KLHL10 KLK10 KREMEN1 KRIT1 KRT6B KRT71 KRTAP10-3 KRTAP9-3 L1TD1 LAD1 LAMA1 LAMA2 LAMA4 LAMC3 LATS2 LCMT2 LCN10 LEPR LHCGR LILRA2 LMOD2 LNPK LNX2
LOX LOXHD1 LPO LRP1B LRP5 LRRC7 LRRTM4 LSP1 LSR LUM LYPD3 LYSMD4 LYST MACC1 MAGEA12 MAMSTR MAP3K21 MAP7D1 MAPK14 MAPK15 MARCHF10 MARCHF11 MARCHF7 MED13L MEF2A
MFSD8 MICAL2 MIER3 MKI67 MME MOV10L1 MPDZ MRC2 MROH7 MRPL3 MS4A1 MS4A14 MTA1 MTMR6 MUC12 MUC16 MUC17 MUC19 MUC4 MXRA5 MYCBP2 MYH15 MYH2 MYO18B MYO1E
MYO5A MYOC MYOCD MYT1L NALCN NALF2 NAP1L2 NCAPD3 NCOR2 NDC80 NEK4 NETO1 NHEJ1 NID1 NID2 NLRP10 NLRP3 NOL11 NOL8 NOS2 NPFFR2 NPR3 NPTX2 NR1H3 NRXN1
NT5DC2 NTM NTRK3 NUDT5 NUF2 NUP205 NUP54 NXF3 OAS3 OASL OR10A2 OR10A3 OR10G7 OR10G9 OR10H3 OR10J1 OR10K1 OR10Q1 OR10R2 OR10T2 OR10W1 OR10X1 OR11L1 OR13G1 OR14C36
OR1I1 OR1J4 OR2B2 OR2L2 OR2L8 OR2M2 OR2T34 OR2T6 OR2W1 OR3A1 OR4C16 OR4C6 OR4K5 OR4M2 OR4N4 OR51A4 OR51B2 OR51B5 OR51E2 OR51J1 OR56A3 OR5B17 OR5H14 OR5H6 OR5L1
OR5M3 OR6A2 OR6C75 OR6F1 OR6K6 OR6M1 OR7E5P OR8B12 OR8H3 OR8J1 OR8K5 OR9G1 OR9Q2 OSBPL5 OTOF OTOGL OTUD7A P3H2 PALLD PALM2AKAP2 PAM PAPPA PAPPA2 PARP8 PAX7
PCDH11Y PCDHB16 PCDHB3 PCDHGA1 PCDHGA12 PCLO PDE4B PDZRN4 PER3 PFKP PGF PGLYRP2 PGM5 PGR PIP4K2C PITPNM1 PIWIL1 PKHD1L1 PLA1A PLB1 PLBD2 PLCB1 PLEKHG1 PLEKHG2 PLIN5
PLK2 PLOD2 PLPP4 PLSCR5 PLXNA4 PLXNB2 PLXNC1 PNPLA1 PODXL POLE POSTN POTEA PPIE PRDM5 PRG2 PRICKLE2 PRKD2 PROX2 PRR5L PSG1 PSPC1 PTCH1 PTCH2 PTPN14 PTPN3
PTPN9 PTPRF PTPRO PTPRZ1 PVRIG PXDN PXDNL PYGO1 RAB11FIP5 RAP1GAP2 RAP2B RAPGEF5 RARA RASA2 RASA3 RASEF RAVER1 RBM15B RBM28 RBM39 RBM4 RELN RERE RGS14 RGS7
RHEBL1 RIF1 RIN3 RNF115 ROBO1 ROBO2 RPE65 RPL17 RPRD2 RRP15 RTL3 RUBCNL RUSC2 RUVBL1 RXFP1 RYR1 RYR2 SACK1B SACS SBK1 SCN11A SCN4A SCN7A SDCBP SEC24C
SERPINA3 SERPINA4 SERPINA9 SERPINB3 SET SETX SF3A1 SGCD SGK3 SGPP2 SH2D1B SH2D4B SH3BP1 SH3BP4 SH3GL3 SH3PXD2A SH3RF2 SH3TC1 SHCBP1 SHLD2 SI SIAE SIGLEC1 SLC14A2 SLC16A7
SLC16A8 SLC1A2 SLC25A47 SLC26A5 SLC2A10 SLC2A9 SLC30A10 SLC30A3 SLC35F4 SLC36A1 SLC38A1 SLC39A5 SLC45A2 SLC4A10 SLC5A12 SLC5A8 SLC7A14 SLC7A2 SLITRK5 SMARCA4 SMC2 SMC4 SMG6 SMTN SMYD1
SNRNP200 SNTG1 SNTG2 SORBS1 SORCS3 SOX11 SPAG9 SPANXC SPANXD SPATA20 SPEG SPTA1 SRBD1 SRD5A3 SRI SRSF7 ST6GALNAC2 ST6GALNAC4 SULF1 SV2A SWT1 SYBU SYCP2 SYNDIG1 SYNE1
SYNE3 SYT14 SYT15 SYT3 SYT5 TADA2B TAF1A TAF1L TAOK1 TAS2R60 TCEAL5 TCHHL1 TDH TECTA TENM1 TENM4 TERF1 THNSL2 THY1 TIAM1 TIAM2 TJP1 TK1 TKTL2 TLE4
TLL1 TLN2 TLR4 TMCC2 TMEM131 TMEM132D TMEM225 TMEM255A TMEM270 TMEM47 TMEM52B TMEM74 TMEM94 TMTC4 TNFSF11 TNXB TP53 TPR TRAPPC2B TRIM17 TRIM21 TRIM24 TRIM37 TRIM49B TRIM5
TRPC4 TRPM2 TRPM6 TRPS1 TSHZ2 TSPAN12 TTC29 TTN TUB TUBB2B TUBB8 TXLNG TYR UBE2O UBR1 UGT2B11 UMOD UNC13C UNC5B UNC79 UNC80 USF3 USH1G USH2A USP31
USP32 USP44 UTS2R VARS1 VCAN VIM VPS13A VPS50 VWA5B1 VWF WDR17 WDR74 WDR81 WDR83 WNK1 WSCD1 XG XIRP2 XPNPEP1 ZAR1 ZBTB37 ZC3H13 ZC3H7B ZFHX4 ZIM2
ZKSCAN2 ZNF106 ZNF208 ZNF214 ZNF236 ZNF264 ZNF365 ZNF420 ZNF521 ZNF569 ZNF625 ZNF804B ZNF99 ZNG1A ZRANB2 ZSCAN25 ZZZ3
